Organism: Homo sapiens
Source: Enrichr library Virus-Host PPI P-HIPSTer 2020
Set type: human proteins that interact, or are predicted to interact, with a virus or viral protein
Resource: http://phipster.org/

Genes (10):
- EZR (ezrin)
- EP300 (EP300 lysine acetyltransferase)
- YWHAQ (tyrosine 3-monooxygenase/tryptophan 5-monooxygenase activation protein theta)
- YWHAE (tyrosine 3-monooxygenase/tryptophan 5-monooxygenase activation protein epsilon)
- YWHAZ (tyrosine 3-monooxygenase/tryptophan 5-monooxygenase activation protein zeta)
- YWHAG (tyrosine 3-monooxygenase/tryptophan 5-monooxygenase activation protein gamma)
- GRB2 (growth factor receptor bound protein 2)
- YWHAB (tyrosine 3-monooxygenase/tryptophan 5-monooxygenase activation protein beta)
- YWHAH (tyrosine 3-monooxygenase/tryptophan 5-monooxygenase activation protein eta)
- SFN (stratifin)

Gene set: Sudan ebolavirus matrix protein (gene: VP40)
